# Congenital Pain Insensitivity

Organism: Rattus norvegicus
Source: Rat Genome Database disease ontology annotations
Evidence codes: ISO sequence orthology

A syndrome characterized by indifference to PAIN despite the ability to distinguish noxious from non-noxious stimuli. Absent corneal reflexes and INTELLECTUAL DISABILITY may be associated. Familial forms with autosomal recessive and autosomal dominant patterns of inheritance have been described. (Adams et al., Principles of Neurology, 6th ed, p1343)

Genes annotated directly (14):
- Actl6a (actin-like 6A): ISO from ClinVar PMID:25741868
- Ephb4 (EPH receptor B4): ISO from ClinVar PMID:30578106
- Flvcr1 (FLVCR choline and heme transporter 1): ISO from ClinVar PMID:21070897
- Acvrl1 (activin A receptor like type 1): ISO from ClinVar PMID:10767348
- Gjb6 (gap junction protein, beta 6): ISO from ClinVar PMID:18717672
- Ehmt1 (euchromatic histone lysine methyltransferase 1): ISO from ClinVar PMID:25741868
- Ngf (nerve growth factor): ISO from ClinVar PMID:21358750
- Prdm12 (PR/SET domain 12): ISO from ClinVar PMID:25741868; ISO from CTD PMID:26005867
- Scn9a (sodium voltage-gated channel alpha subunit 9): ISO from ClinVar PMID:15955112; ISO from ClinVar PMID:17470132
- Cecr2 (CECR2, histone acetyl-lysine reader): ISO from ClinVar PMID:25741868
- Ntrk1 (neurotrophic receptor tyrosine kinase 1): ISO from ClinVar PMID:10861667
- Scn11a (sodium voltage-gated channel alpha subunit 11): ISO from CTD PMID:24036948
- Ebf3 (EBF transcription factor 3): ISO from ClinVar PMID:25741868
- Nbas (NBAS subunit of NRZ tethering complex): ISO from ClinVar PMID:25741868

Genes annotated directly: ISO from ClinVar (5):
Asxl3, Rad54l2, Zic1, Eef2, Kat6a

Further genes annotated to more specific terms (2):
Ppm1d, Zfhx2

Identifier: DOID:9008482
Synonyms: channelopathy-associated insensitivity to pain; congenital analgesia; Congenital Indifference to Pain; Congenital Insensitivity To Pain; congenital pain indifference; PAIN INSENSITIVITY
Parent terms: is a syndrome; is a peripheral nervous system disease; is a genetic disease
Child terms with annotated genes: hereditary sensory and autonomic neuropathy type 5 (2); congenital insensitivity to pain with anhidrosis (1); hereditary sensory and autonomic neuropathy type 7 (1); hereditary sensory and autonomic neuropathy type 8 (1); autosomal recessive congenital indifference to pain (1); Marsili syndrome (1); INTELLECTUAL DEVELOPMENTAL DISORDER WITH GASTROINTESTINAL DIFFICULTIES AND HIGH PAIN THRESHOLD (1)
